Organism: Homo sapiens
Source: MSigDB 2026.2.Hs, GO biological process

Members (6):
- SLAMF8 (SLAM family member 8)
- RAB38 (RAB38, member RAS oncogene family)
- RAB20 (RAB20, member RAS oncogene family)
- RAB39A (RAB39A, member RAS oncogene family)
- SLC4A7 (solute carrier family 4 member 7)
- RAB7A (RAB7A, member RAS oncogene family)

Gene list: GOBP_PHAGOSOME_ACIDIFICATION
phagosome acidification
Exact source: GO:0090383
